Compounds and their targets, Probes & Drugs
Organism: Homo sapiens

PD168700: REP (covalent; biochemical pActivity 4.49)
PD234861: REP (covalent; biochemical pActivity 4.49)
PD168704: REP (covalent; biochemical pActivity 4.52)
PD234863: REP (covalent; biochemical pActivity 4.59)
PD234865: REP (covalent; biochemical pActivity 4.61)
PD225148: REP (covalent; biochemical pActivity 4.72)
PD234834: REP (covalent; biochemical pActivity 4.76)
NARLAPREVIR: REP (covalent; biochemical pActivity 4.79)
PD225003: REP (covalent; biochemical pActivity 4.82)
PD168706: REP (covalent; biochemical pActivity 4.85)
PD224503: REP (covalent; biochemical pActivity 4.89)
PD234833: REP (covalent; biochemical pActivity 4.96)
PD234826: REP (covalent; biochemical pActivity 4.97)
PD234852: REP (covalent; biochemical pActivity 4.98)
PD234853: REP (covalent; biochemical pActivity 4.99)
PD168710: REP (covalent; biochemical pActivity 5.0)
PD234864: REP (covalent; biochemical pActivity 5.0)
PD225004: REP (covalent; biochemical pActivity 5.01)
PD234844: REP (covalent; biochemical pActivity 5.04)
PD234849: REP (covalent; biochemical pActivity 5.06)
PD225153: REP (covalent; biochemical pActivity 5.07)
PD234858: REP (covalent; biochemical pActivity 5.09)
PD224515: REP (covalent; biochemical pActivity 5.13)
PD234848: REP (covalent; biochemical pActivity 5.15)
PD224509: REP (covalent; biochemical pActivity 5.17)
PD225015: REP (covalent; biochemical pActivity 5.22)
PD234846: REP (covalent; biochemical pActivity 5.24)
PD234866: REP (covalent; biochemical pActivity 5.24)
PD234867: REP (covalent; biochemical pActivity 5.26)
PD234856: REP (covalent; biochemical pActivity 5.27)
PD168688: REP (covalent; biochemical pActivity 5.28)
PD225001: REP (covalent; biochemical pActivity 5.28)
PD225018: REP (covalent; biochemical pActivity 5.3)
PD168781: REP (covalent; biochemical pActivity 5.32)
PD234859: REP (covalent; biochemical pActivity 5.33)
PD140091: REP (covalent; biochemical pActivity 5.34)
PD224507: REP (covalent; biochemical pActivity 5.36)
PD224511: REP (covalent; biochemical pActivity 5.38)
PD234845: REP (covalent; biochemical pActivity 5.38)
PD224390: REP (covalent; biochemical pActivity 5.39)
